GO term: T/G mismatch-specific endonuclease activity
Species: Arabidopsis thaliana
Database: Gene Ontology annotations
Description: Catalysis of the repair of T/G mismatches arising from deamination of 5-methylcytosine in DNA by nicking double-stranded DNA within the sequence CT(AT)GN or NT(AT)GG next to the mismatched thymidine residue. The incision is mismatch-dependent and strand-specific, in favor of the G-containing strand. The incision serves as a starting point for subsequent excision repair by DNA polymerase I, which excises thymidine and reinserts cytidine.
Identifier: GO:0043765
Parent terms: is a DNA endonuclease activity
Aspect: molecular function
Evidence codes: IDA direct assay

Genes annotated directly (3):
- BFN1 (bifunctional nuclease i): enables, IDA PMID:17651368
- ENDO2 (endonuclease 2): enables, IDA PMID:22506810
- ENDO5 (endonuclease 5): enables, IDA PMID:17651368

Shown not to apply (3):
- ENDO3 (endonuclease 3): enables, IDA PMID:17651368
- ENDO4 (endonuclease 4): enables, IDA PMID:17651368
- ENDO2 : enables, IDA PMID:17651368
